Organism: Bos taurus
Source: Gene Ontology annotations
Aspect: molecular function
Evidence codes: IBA biological aspect of ancestor; IEA electronic annotation; ISS sequence or structural similarity

Genes annotated directly (1):
- ATAT1: enables, IEA; ISS; IBA

GO term: tubulin N-acetyltransferase activity
Catalysis of the reaction: acetyl-CoA + (alpha-tubulin) L-lysine = CoA + (alpha-tubulin) N6-acetyl-L-lysine. In most organisms it acetylates L-lysine at position 40 of alpha- tubulin.
Identifier: GO:0019799
Parent terms: is a protein-lysine-acetyltransferase activity
